Relations of Homo sapiens GCA in curated interaction databases, through Pathway Commons

GCA interacts with ABHD11 (IntAct/BioGRID) [PMID 32296183]; AIP (BioGRID) [PMID 35831314]; ATXN1 (IntAct/BioGRID/HPRD) [PMID 16713569, 32814053]; BPIFA1 (IntAct/BioGRID) [PMID 32296183]; C10orf55 (IntAct/BioGRID) [PMID 32296183]; CALCOCO2 (IntAct/BioGRID) [PMID 32296183]; CDC37 (BioGRID) [PMID 33961781]; CEACAM16 (BioGRID) [PMID 33961781]; CFTR (IntAct) [PMID 36012204]; CIR1 (IntAct/BioGRID) [PMID 28514442]; CSTPP1 (IntAct/BioGRID) [PMID 32296183]; CYP3A43 (BioGRID) [PMID 33961781]; DUS4L (IntAct/BioGRID) [PMID 28514442, 33961781]; EIF3H (IntAct) [PMID 19615732]; ELAVL1 (BioGRID) [PMID 19322201]; ELOA2 (BioGRID) [PMID 33961781]; EPB41L5 (BioGRID) [PMID 33961781]; FBXL5 (IntAct/BioGRID) [PMID 28514442, 33961781]; FGB (IntAct/BioGRID) [PMID 28514442]; GNG8 (BioGRID) [PMID 33961781]; GOLGA8A (BioGRID) [PMID 33961781]; GSTO2 (IntAct/BioGRID) [PMID 32296183]; HTT (IntAct) [PMID 32814053]; ICMT (IntAct/BioGRID) [PMID 28514442, 33961781]; KLK10 (BioGRID) [PMID 33961781].
GCA interacts with LCP1 (BioGRID/HPRD) [PMID 11279160]; MAGEA8 (IntAct/BioGRID) [PMID 25416956, 29892012, 31515488, 32296183]; MFAP4 (BioGRID) [PMID 33961781]; MTSS2 (BioGRID) [PMID 33961781]; MYH9 (IntAct/BioGRID) [PMID 26496610]; NEU4 (IntAct/BioGRID) [PMID 28514442, 33961781]; PARVA (IntAct/BioGRID) [PMID 26186194, 28514442]; PRNP (IntAct/BioGRID) [PMID 29791485]; PSMB4 (IntAct/BioGRID) [PMID 32296183]; RAB5C (IntAct/BioGRID) [PMID 26496610]; RBFOX1 (IntAct/BioGRID/HPRD) [PMID 16713569]; RHBDD1 (BioGRID) [PMID 33961781]; RIGI (BioGRID) [PMID 32513696]; SAR1B (BioGRID) [PMID 35271311]; SIGLECL1 (IntAct/BioGRID) [PMID 28514442, 33961781]; SRI (BIND/IntAct/DIP/BioGRID/HPRD) [PMID 12804766, 18330356]; STMN4 (IntAct/BioGRID) [PMID 28514442]; SYPL2 (IntAct/BioGRID) [PMID 28514442]; TMEM255A (IntAct/BioGRID) [PMID 26186194, 28514442, 33961781]; TRAF1 (IntAct/BioGRID) [PMID 32296183]; TRAF2 (IntAct/BioGRID) [PMID 32296183]; UBQLN2 (BioGRID) [PMID 33277362]; YPEL3 (BioGRID) [PMID 32296183].
GCA is in a complex with SRI (CORUM) [PMID 12804766].